Organism: Mus musculus
Source: Gene Ontology annotations
Aspect: biological process
Evidence codes: IDA direct assay; IMP mutant phenotype

Genes annotated directly (4):
- Kcnq1 (potassium voltage-gated channel, subfamily Q, member 1): involved in, IMP PMID:15891643
- Chat (choline O-acetyltransferase): acts upstream of or within, IMP PMID:15820692
- Egr2 (early growth response 2): acts upstream of or within, IDA PMID:8893031; IMP PMID:8893031
- Cntnap2 (contactin associated protein-like 2): involved in, IMP PMID:30816216

Further genes annotated to more specific terms (37):
- 2510009E07Rik (RIKEN cDNA 2510009E07 gene)
- Ahcy (S-adenosylhomocysteine hydrolase)
- Ankfn1 (ankyrin-repeat and fibronectin type III domain containing 1)
- Bloc1s6 (biogenesis of lysosomal organelles complex-1, subunit 6, pallidin)
- Btbd9 (BTB domain containing 9)
- Ciart (circadian associated repressor of transcription)
- Csnk1e (casein kinase 1, epsilon)
- Egr1 (early growth response 1)
- Gabrb3 (GABRB3, gamma-aminobutyric acid type A receptor subunit beta 3)
- Gpr157 (G protein-coupled receptor 157)
- Gpr176 (G protein-coupled receptor 176)
- Hcrtr2 (hypocretin (orexin) receptor 2)
- Id2 (inhibitor of DNA binding 2)
- Kcnd2 (potassium voltage-gated channel, Shal-related family, member 2)
- Kcnma1 (potassium large conductance calcium-activated channel, subfamily M, alpha member 1)
- Mapk10 (mitogen-activated protein kinase 10)
- Mc3r (melanocortin 3 receptor)
- Mta1 (metastasis associated 1)
- Mup1 (major urinary protein 1)
- Mup11 (major urinary protein 11)
- Mup2 (major urinary protein 2)
- Mup3 (major urinary protein 3)
- Mup4 (major urinary protein 4)
- Mup5 (major urinary protein 5)
- Naglu (alpha-N-acetylglucosaminidase (Sanfilippo disease IIIB))
- Ncoa2 (nuclear receptor coactivator 2)
- Ncor1 (nuclear receptor co-repressor 1)
- Nlgn3 (neuroligin 3)
- Nms (neuromedin S)
- Npas2 (neuronal PAS domain protein 2)
- Nr1d2 (nuclear receptor subfamily 1, group D, member 2)
- Pln (phospholamban)
- Pten (phosphatase and tensin homolog)
- Rogdi (rogdi homolog)
- Six3 (sine oculis-related homeobox 3)
- Trp53 (transformation related protein 53)
- Usp2 (ubiquitin specific peptidase 2)

GO term: rhythmic behavior
The specific behavior of an organism that recur with measured regularity.
Identifier: GO:0007622
Synonyms: rhythmic behavioral response to stimulus; rhythmic behaviour; rhythmic behavioural response to stimulus
Parent terms: is a behavior
Child terms with annotated genes: circadian behavior (38)
